GO term: vesicle organization
Species: Bos taurus
Database: Gene Ontology annotations
Description: A process that is carried out at the cellular level which results in the assembly, arrangement of constituent parts, or disassembly of a vesicle.
Identifier: GO:0016050
Synonyms: vesicle organisation
Parent terms: is a organelle organization
Child terms with annotated genes: phagolysosome assembly (10); vesicle budding from membrane (41); vesicle coat assembly (14); vesicle fusion (59); endosome organization (33); synaptic vesicle maturation (13); secretory granule organization (27); pigment granule organization (10); extracellular exosome assembly (1)
Aspect: biological process
Evidence codes: IBA biological aspect of ancestor; IEA electronic annotation; ISS sequence or structural similarity

Genes annotated directly (7):
- CAV2 (caveolin 2): involved in, IEA
- FNBP1L (formin binding protein 1 like): involved in, IEA
- SAR1A (secretion associated Ras related GTPase 1A): involved in, IBA
- SAR1B (secretion associated Ras related GTPase 1B): involved in, IBA
- SNX10 (sorting nexin 10): involved in, IBA
- SNX11 (sorting nexin 11): involved in, IEA; ISS; IBA
- TBC1D20 (TBC1 domain family member 20): involved in, IEA

Further genes annotated to more specific terms (174):
MX1 VAMP3 ARFGAP2 VAMP1 KLHL12 VPS41 TMCC1 RAB3A ACTL7A TMEM9 HOOK2 PREB CHMP3 SCAP SNF8 PI4K2B LAPTM4B USP50 SEC24A STXBP2 PHETA2 APOE S100A10 GARIN1B ANXA8L1
TLK1 PHETA1 VAMP4 SEC24C AP3B1 RILP VPS13B VPS16 ACTL9 CUL3 RAB7B RAB7A VPS4B SLC35D3 CYLC1 CLN3 ATP6V1C1 PMEL VPS11 PIP4K2A ATP6V0A4 VAMP8 UNC13D ATP6V1G2 CHMP5
CLTRN ARFGAP3 RUBCNL ACRBP HPS1 RAB1A IZUMO3 RAB38 RAB22A LAMTOR1 BLOC1S6 STXBP1 RNASEK RAB2A ATP13A2 HOOK1 ZDHHC20 TYRP1 CIDEB LRRK2 SPPL2C PICALM GOSR1 VPS37B SEC16A
YIPF7 SNAP25 RFX2 SNX19 PDCL2 TMED9 TFG STX11 RAB20 PLN RAB4B SNCA ZPBP2 SEC13 SNAP29 RAB39A ATP6V1G1 SNX1 AKTIP GARIN1A RUFY1 STX5 VPS8 STX1A PEF1
MAPK15 VTI1B SPACA1 ATP6V0A1 CORO1A UBR4 STX7 STX1B STX19 SEC24B DTNBP1 HOOK3 TMPRSS12 DNAJC13 VPS33B FHIP1B STAM BAIAP3 TGFBRAP1 DNM1 EPG5 RNF26 VPS37C EXOC8 PFN4
RAB34 KIF13A ZDHHC2 MYH10 PIKFYVE ATP6V1G3 YKT6 ATP6V0D1 VPS33A SEC23A TMEM175 AGFG2 WASHC4 EEA1 SEC24D ATP6V1D SEC23B STX17 TMED10 SEC31B VAMP2 STX4 VAMP7 SNAP47 VPS4A
DYSF AGFG1 MIA3 GOLPH3L ATP6V1H CD34 RUFY4 USO1 DNM2 CHMP4A MX2 GPR143 ABCA1 STAM2 PIP4K2B PTPRN YIPF5 ARL8B STX8 GOSR2 NKD2 MYO18A AP3D1 HPS4
